Transcription factor: RTG3 (Rtg3p)
Organism: Saccharomyces cerevisiae
Source: TFLink, small- and large-scale evidence

Targets (603):
AAD3, AAH1, AAP1, AAT2, ABF2, ACO1, ACO2, ADD37, ADD66, ADE1, ADE13, ADE17, ADE4, ADH7, ADI1, ADY2, AFG2, AGA1, AGE2, AGP1, ALD2, ALD3, ALD4, ALD5, ALT1,
ALT2, APD1, APE1, APM3, ARC15, ARD1, ARG1, ARG3, ARG4, ARG5, ARG7, ARL1, ARN1, ARN2, ARO1, ARO2, ARO7, ARO9, ATG31, ATO2, ATO3, ATP19, ATP20, ATP25, ATP7,
ATP8, BAP2, BAT1, BAT2, BDH2, BER1, BET4, BFR1, BIO2, BNA1, BNA5, BOP2, BOR1, BPT1, BSD2, BTN2, BUB1, BUD28, CAB4, CAF16, CAF20, CAR1, CAR2, CCC2, CCE1,
CDC28, CDC33, CHS1, CHZ1, CIT1, CIT2, CIT3, CKS1, CLB2, CMK2, CNL1, COG2, COQ5, COS10, COS12, COS9, COT1, COX12, COX5A, COX6, COX9, COY1, CPA1, CPA2, CPR6,
CPS1, CRM1, CRP1, CSN9, CTH1, CTP1, CTR9, CUP1-1, CUP1-2, CUP2, CUZ1, CWC21, CYC1, DAL2, DAL80, DAN1, DBP5, DBP9, DBR1, DCP1, DIA1, DIP5, DLD3, DNM1, DOM34,
DOS2, DPB3, DTD1, DUG1, DUR3, DYN3, ECL1, ECM13, ECM23, ECM29, ECM38, ECM9, EDC2, EFT1, ELF1, EMC4, EMC5, EMP47, ENA1, ENP1, ENV11, ERG20, ERG26, ERG8, ERP3,
ERP5, EST2, ETT1, EXO5, FAR7, FCF1, FCY1, FES1, FIT1, FIT2, FIT3, FLO10, FLO11, FLR1, FOL2, FOX2, FPR2, FPR4, FRE2, FTH1, FTR1, FUI1, FUS1, GAP1, GAS2,
GAT2, GCR1, GDB1, GDH2, GDH3, GFD1, GID8, GIM5, GIP3, GIS2, GLO2, GLR1, GND1, GNP1, GOS1, GPD1, GPI15, GPP1, GPX2, GRE3, GRX3, GSY2, GYL1, HER1, HHF1,
HHT1, HIM1, HIS3, HIS5, HMLALPHA2, HMRA1, HMRA2, HMS1, HNT2, HOG1, HOR7, HSC82, HSP12, HSP26, HSP30, HSP42, HTL1, HUG1, HXT13, HXT7, HXT8, IAH1, ICY1, IDH1, IDH2,
IDI1, IDP1, IGD1, IGO1, ILV3, INO1, IRC7, ISC10, ISU1, ISU2, IZH4, JHD2, KAP120, KAP123, KIN3, KIN4, KRE2, KRR1, LAC1, LEE1, LEU1, LHP1, LIN1, LRP1, LSB1,
LSM1, LSM12, LSM2, LSM7, LTP1, LYS1, LYS12, LYS20, LYS21, LYS9, MAE1, MAK31, MAK32, MAL33, MBA1, MBF1, MCH2, MCH4, MCH5, MCM1, MDH2, MDY2, MED11, MEI4, MEP2,
MEP3, MET14, MGE1, MIG3, MIX17, MLC1, MNN1, MOD5, MOG1, MOT3, MPC2, MRP2, MRP8, MRPL24, MRT4, MSA1, MSN4, MTF1, MTF2, MYO4, NAR1, NCE103, NDE1, NDJ1, NET1,
NIT2, NMT1, NOG1, NOG2, NOP16, NOP56, NOP8, NPR1, NQM1, NRG1, NRG2, NSA2, NTE1, NTR2, NUP170, OAC1, OCA4, OCA6, ODC1, OM45, OPI10, OPY1, ORC3, ORC6, OXR1,
OYE3, PAA1, PAN5, PCL5, PDA1, PDH1, PDR15, PDR5, PDR8, PEP12, PEP4, PEP8, PET100, PET130, PFA4, PFK27, PGA2, PGM2, PHO8, PHO80, PHO84, PIG2, PLC1, POP5, POP7,
POP8, POR1, PRE5, PRE9, PRM2, PRM5, PRP22, PRP3, PST2, PTR2, PUN1, PUP2, PUS9, PUT1, PUT2, PYC1, QCR6, QCR8, RAD34, RAS2, RAV2, RBL2, RCN2, RCR1, RCY1,
RDI1, REE1, REV7, REX3, RFC4, RFC5, RGS2, RHO2, RIB4, RIX7, RLP24, RLP7, RMD1, RMD6, RML2, RNH202, RNH203, ROG3, ROY1, RPA34, RPA49, RPB10, RPC25, RPC34, RPL10,
RPL11B, RPL12B, RPL13A, RPL13B, RPL15A, RPL15B, RPL16A, RPL16B, RPL19A, RPL19B, RPL21A, RPL21B, RPL22A, RPL22B, RPL24A, RPL24B, RPL27A, RPL28, RPL30, RPL31A, RPL31B, RPL32, RPL34A, RPL34B, RPL35A,
RPL35B, RPL36A, RPL36B, RPL37A, RPL37B, RPL38, RPL6A, RPL7A, RPL8A, RPL9A, RPL9B, RPN11, RPN13, RPN8, RPS17A, RPS17B, RPS19A, RPS19B, RPS1A, RPS1B, RPS21B, RPS23A, RPS25B, RPS26B, RPS27A,
RPS3, RPS30A, RPS31, RPS4A, RPS6A, RPS6B, RPS7B, RPS9A, RPS9B, RRI2, RRN5, RRP12, RRP46, RRP7, RSM10, RSM28, RTG3, RTT102, RTT103, RTT109, RUB1, RVS161, SAK1, SAM4, SCM4,
SCS7, SCT1, SCW11, SDC1, SDH2, SEC28, SEC72, SED1, SER1, SER2, SET5, SFH5, SFM1, SGE1, SHP1, SHU2, SIS1, SIT1, SLH1, SLT2, SLX5, SMB1, SMD3, SMM1, SMT3,
SNC2, SNX3, SOL3, SPC29, SPL2, SPO75, SPP2, SPS2, SRB6, SRL2, SRN2, SSA1, STB4, STI1, SUA5, SUI3, SWC4, SWE1, SWI1, SWI5, SYN8, TAD3, TAF10, TAF14, TAF7,
TAN1, TCB1, TDH1, TGL4, TIF11, TIF34, TIM11, TIM23, TIP41, TIR2, TIS11, TMA10, TMA17, TMA7, TMC1, TOM1, TPO2, TPO4, TRM2, TRM7, TRM8, TRS20, TRX1, TRX2, TSR2,
TSR4, TVP15, TVP23, TY1B-DR3, TY1B-ER1, TY5A, TYR1, UBA4, UBC4, UBC6, UBP6, UBX4, UGA1, UPF3, UPS2, URA1, URA4, USE1, VFA1, VHR1, VID24, VMA22, VMA7, VMA8, VMR1,
VPH2, VPS21, WTM1, WWM1, YAP1801, YBT1, YCK2, YCT1, YDJ1, YFH1, YHM2, YKE2, YKT6, YKU70, YMC2, YMR1, YNK1, YPI1, YPT10, YPT31, YPT6, YRA2, YSY6, ZEO1, ZIM17,
ZPR1, ZRT1, ZRT2
